# Centronuclear Myopathy

Organism: Homo sapiens
Source: Enrichr library GeDiPNet 2023
Set type: genes associated with a disease
Resource: http://gedipnet.bicnirrh.res.in/

Genes (17):
SPEG RYR1 MTMR14 ORAI1 MYH7 TPM2 SELENON BIN1 TPM3 STIM1 TTN-AS1 ACTA1 MYF6 CCDC78 TTN MTM1 DNM2
